# PMC9974104-jci-133-159940-s017.xlsx-GT3-INCP-GATA3 Co-down-Gene ID

Organism: Homo sapiens
Source: Enrichr library Rummagene signatures
Set type: gene sets mined from supplementary tables of open-access papers
Resource: https://rummagene.com/

Labelled down (912):
ABCB10, ABCC2, ABCC3, ABCG1, ABCG2, ABHD18, ABHD2, ABLIM2, ABR, ABRACL, ABTB3, ACADSB, ACER2, ACER3, ACOT6, ACOX2, ACP7, ACVR1C, ADCY6, ADGRD1, ADORA1, AFMID, AGO2, AGPAT5, AHNAK2,
AKAP8, AKIRIN1, ALDH1A3, ALG9, ALPK3, AMBP, AMOTL2, ANKRD13B, ANKRD13C, ANKRD34A, ANKRD44, ANKRD46, ANXA2, ANXA2P2, AOC2, AP1S3, AP2A1, AP4S1, APOM, APOOL, ARAP2, AREL1, ARHGAP26, ARHGAP8, ARHGEF40,
ARID5B, ARL1, ARL5B, ARL8B, ARMC10, ARPC1A, ARPP19, ARX, ASAH2, ASIC1, ATOH8, ATP13A5, ATP6AP2, ATP6V0A1, ATP6V0A2, ATP6V1C1, ATP6V1G1, ATP8A1, ATXN1, B4GALT6, BACH1, BAG4, BAIAP2L1, BCAM, BCAR3,
BCAS1, BDKRB2, BIRC8, BLOC1S6, BMAL1, BMAL2, BMF, BPNT2, BRI3BP, BTAF1, BTBD1, CA11, CACNA2D2, CACNG4, CACUL1, CADM1, CADPS2, CAMKK1, CAMSAP2, CAPN2, CARMIL2, CARNMT1, CASKIN1, CAV2, CBL,
CCDC146, CCDC149, CCDC50, CCDC82, CCER2, CCN1, CCNE1, CCNJ, CCNT2, CCPG1, CCR3, CCSAP, CD164, CD2AP, CD46, CD82, CDC14B, CDC14C, CDH1, CDK6, CDYL2, CEACAM1, CEACAM5, CEACAM6, CEACAM7,
CEMIP2, CENPQ, CEP135, CEP97, CFAP97, CFL2, CHD5, CHD9, CHIC1, CHKA, CHM, CHPF, CHRM1, CHST11, CLDN1, CLDN12, CLDN15, CLDN9, CLOCK, CLSTN3, CNOT6, COL11A2, COL16A1, COL5A1, COL6A1,
COMMD8, CP, CPE, CPEB2, CPEB3, CPEB4, CPLX2, CPM, CPOX, CRAT, CREG2, CREM, CRISP3, CROT, CRY2, CSGALNACT1, CSNK1G3, CTSL, CTSV, CUEDC1, CXADR, CXCL17, CXXC4, CYCS, CYLD,
CYTH3, DCAF17, DCAF6, DCLK2, DCP2, DCTD, DCUN1D1, DCUN1D3, DCUN1D5, DDI2, DENND11, DENND1B, DENND3, DGKH, DIPK1A, DKK1, DLD, DLG1, DLL1, DLX1, DLX2, DLX3, DNAH10, DNAJB14, DNAJC1,
DNAJC24, DNAJC6, DOCK11, DOCK4, DPY19L3, DPY19L4, DTD2, DUSP1, DUSP22, DUSP3, DUSP4, EDN1, EFHD2, EFR3A, EGLN3, EIF1AX, EIF1AY, EIF4EBP2, ELAC1, ELFN1, ELFN2, ELL2, ELMOD2, ELOVL7, EN2,
ENPP5, ENTPD2, EOGT, EPAS1, EPHB3, EPHB6, ERG, ERMP1, ERO1A, ETFBKMT, EVI5, EXT1, EYA2, FAM110B, FAM20C, FAM217B, FAM43A, FAM89A, FAM91A1, FBXL14, FBXL17, FBXO22, FBXO44, FBXO9, FBXW11,
FEZ2, FGFR3, FITM2, FOLR1, FOXI1, FOXJ3, FOXN2, FOXO1, FOXP2, FRS2, FSBP, FSTL3, FURIN, FUT9, GABBR1, GABRP, GALNS, GALNT1, GALNT10, GALNT12, GALNT2, GALNT7, GAREM1, GCC2, GCNT1,
GDPD5, GGPS1, GNB4, GNG5, GNG5B, GNPNAT1, GOLGA7B, GOLIM4, GOLM1, GOLT1B, GOPC, GPNMB, GPR137B, GPR155, GPR180, GREP1, GRHL3, GRIK3, GRM4, GSTCD, GTF2A1, GUCY1A2, GULP1, GXYLT1, GXYLT2,
H4C1, H4C11, H4C12, H4C13, H4C14, H4C15, H4C16, H4C2, H4C3, H4C4, H4C5, H4C6, H4C8, H4C9, HABP4, HACD2, HAP1, HCFC2, HCN3, HDAC10, HDAC4, HECA, HERPUD2, HIC2, HIF1AN,
HIGD1A, HINT3, HOXA11, HOXC13, HPX, HSD17B12, ID1, ID2, ID3, ID4, IDUA, IFFO2, IGFBP5, IGIP, IKZF2, IL13RA1, IL15RA, IL17RD, IL1RAP, IL6R, IL6ST, IMMP2L, IMPACT, INHBB, INIP,
INPP5A, IPMK, ISCA1, ITGA6, ITGAV, ITPR2, JAZF1, JUNB, KBTBD8, KCNB1, KCNC3, KCND3, KCNK15, KIAA0513, KIFC2, KIFC3, KLF4, KLHDC7A, KLHL15, KLHL17, KLHL2, KLHL28, KLHL29, KMO, KNDC1,
KRT7, KRT80, KRT81, KRT86, LAMB2, LAMC1, LASP1, LCLAT1, LCOR, LDLRAD4, LEMD2, LEPR, LFNG, LGALS3, LHFPL2, LHX4, LIMCH1, LIMD2, LIN7B, LIPA, LIPH, LITAF, LMAN1, LMO1, LNPEP,
LPCAT1, LPP, LRRC58, LRRN2, LSM6, LTBP1, LYRM9, LYSMD4, LYST, MAB21L4, MACC1, MACROD2, MAN1A1, MAN2B2, MAP3K13, MAP3K2, MAP4K5, MAP7D1, MAPK11, MAPK8IP1, MAPKAPK2, MBNL1, MECOM, MED13, MEF2A,
MEMO1, METTL2A, METTL2B, MFAP3L, MGA, MGAT4A, MIB1, MICALL2, MIGA1, MINDY2, MOAP1, MPDZ, MPP2, MROH6, MRPL19, MSANTD3, MSANTD4, MTERF4, MTMR6, MTMR9, MTSS1, MTSS2, MTURN, MTUS1, MTX3,
MUC5B, MUC6, MVB12B, MX1, MX2, MXRA7, MYH10, MYL12A, MYL12B, MYLIP, MYLK, MYO9A, MYPN, NAA15, NAAA, NACC2, NAPB, NAPG, NBEAL1, NBN, NEBL, NEDD9, NEK7, NFIB, NFKBID,
NHLRC3, NIPA1, NIPAL2, NKD1, NKX1-2, NKX3-2, NLGN2, NMNAT2, NPDC1, NR1D2, NR4A2, NR6A1, NRARP, NRCAM, NRP1, NTN1, NTN4, NUDT7, NUDT9, NUFIP2, NUMB, NUP58, NXNL2, OAT, OGA,
OGFRL1, OGT, OPTN, OSBPL8, OSTM1, OTUD4, OTUD7A, OTULINL, OTX1, OXR1, P2RX5, PABPC4, PADI2, PADI3, PAFAH1B2, PALS1, PANX1, PARP10, PAWR, PCBP4, PCGF5, PCMTD1, PCYOX1, PDCD4, PDE4D,
PDE9A, PDHX, PDIK1L, PDP1, PDSS2, PDZD2, PFKFB2, PGM2L1, PGRMC2, PHC3, PHF14, PHF21B, PHTF2, PIK3R1, PIP4P2, PITRM1, PJA2, PKD2, PLA2G15, PLA2R1, PLAGL1, PLCB4, PLD1, PLEKHA1, PLEKHA8,
PLEKHA8P1, PLEKHH2, PLEKHN1, PLS1, PLXDC2, PMAIP1, PNN, PNPLA7, PODXL, POLR2M, POMK, PPARA, PPARG, PPFIA3, PPIP5K2, PPM1L, PPP2R5A, PPP4R2, PRDM11, PRKAG2, PRKCA, PRPH, PRRG4, PRRT2, PRXL2B,
PSG1, PSG3, PSG4, PSG6, PSG7, PSG8, PSG9, PTAR1, PTK2, PTK6, PTPN14, PTPN21, PTPRJ, PTPRN2, PURA, PUS7L, QRICH2, QSER1, RAB12, RAB18, RAB1A, RAB27B, RABGAP1L, RAP1GAP, RAPGEF3,
RASA2, RASSF5, RASSF7, RBFOX2, RBM41, RC3H2, RCN2, RDH10, REEP3, REL, RELB, RELL2, RFLNB, RGS17, RHEB, RHOBTB2, RIMS2, RIN2, RIPK1, RIPOR3, RMDN3, RNASEL, RNF103, RNF121, RNF141,
RNF144B, RNF207, RO60, RP2, RPS6KC1, RTN2, RUFY2, S100A1, S100A14, S100A16, S100A9, SAMD11, SAMD4A, SAMD8, SAMTOR, SAPCD2, SASH1, SCML2, SCN5A, SCO1, SCOC, SCUBE3, SDC1, SECTM1, SELENOM,
SELENOT, SEMA3D, SEMA3E, SERHL, SERHL2, SERINC1, SERINC5, SERPINA1, SERPINB8, SERPINE1, SESN3, SETD7, SGMS2, SGPL1, SGTB, SH3BGRL2, SHANK1, SHLD3, SLC11A2, SLC12A2, SLC12A5, SLC16A6, SLC22A15, SLC23A1, SLC25A15,
SLC25A21, SLC25A40, SLC2A10, SLC2A14, SLC2A3, SLC30A1, SLC35A5, SLC35D1, SLC35F5, SLC35G1, SLC39A1, SLC41A2, SLC44A3, SLC45A4, SLC46A3, SLC4A3, SLC4A7, SLC50A1, SLC67A2, SLC6A14, SLC6A8, SLC7A6, SLC8A1, SLC9A2, SLC9A6,
SLC9D1, SLFN5, SLIT1, SLITRK6, SMAD5, SMAD6, SMARCD3, SMIM13, SMIM14, SNCG, SNED1, SOCS4, SORCS2, SORL1, SOWAHC, SPAG1, SPAST, SPECC1L, SPHK1, SPIN4, SPNS2, SPRING1, SPRY4, SPTB, SPTLC1,
SPTSSB, SPTY2D1, SRD5A1, SREK1IP1, SSBP3, SSH2, SSR1, SSX2IP, ST3GAL1, ST3GAL5, ST6GAL1, STAT3, STAT5B, STK17B, STK38L, STMN3, STRADB, STX1A, STXBP5, SUCO, SULF1, SUSD2, SUSD4, SUSD6, SWAP70,
SYNJ1, SYNM, SYNPO, SYPL1, SYT10, SYTL5, TAB3, TAF12, TAF2, TAF9B, TAP1, TBATA, TBC1D5, TBCEL, TBKBP1, TCHHL1, TECPR1, TENT4B, TENT5A, TFEB, TFF3, TFRC, TGFB3, TGFBI, TGFBR1,
TGFBR2, TGM1, TIMMDC1, TIMP2, TLR5, TMC7, TMCC3, TMEM145, TMEM150C, TMEM167A, TMEM192, TMEM198, TMEM243, TMEM245, TMEM38A, TMEM41B, TMEM45B, TMEM63C, TMEM86A, TMEM87B, TMOD2, TMPPE, TMTC2, TMTC3, TNFRSF12A,
TNFRSF19, TNKS2, TNPO1, TNRC6C, TNS2, TNS3, TP53INP1, TPPP, TRAPPC8, TRDMT1, TRIM2, TRIM23, TRIM3, TRIM7, TRIP10, TRMT10A, TRUB1, TSGA10, TSPAN31, TSPAN4, TSPAN9, TSPYL2, TTC13, TTC14, TTC33,
TTC39B, TTC7B, TTC9, TTLL11, TTYH2, TUBA4A, TULP3, TULP4, TWF1, TYRP1, TYW3, UBASH3B, UBE2B, UBE2G2, UBE2J1, UBE2V2, UBE2W, UBLCP1, UHMK1, UNC13A, UNC13B, UNC13D, UNC5B, UPK2, UPK3B,
UQCC6, URM1, USP2, USP33, UVRAG, VAMP1, VAMP7, VEPH1, VGF, VMAC, VPS26C, VPS33A, VSIG10L, VTA1, WASF1, WASF3, WASHC4, WDR17, WNT6, WNT9A, WWC2, WWTR1, XIAP, XPOT, YAP1,
YME1L1, YPEL3, YTHDF3, YY2, ZBTB34, ZBTB35, ZBTB37, ZBTB41, ZC3H14, ZCCHC10, ZCCHC24, ZDHHC11, ZDHHC11B, ZDHHC21, ZFP1, ZFP36L2, ZHX1, ZIC5, ZMAT3, ZNF24, ZNF260, ZNF268, ZNF276, ZNF451, ZNF484,
ZNF551, ZNF566, ZNF605, ZNF652, ZNF780A, ZNF780B, ZNF791, ZNF880, ZSWIM8, ZXDA, ZXDB, ZYX

Study: PMC9974104
